Disease: neurodevelopmental disorder with microcephaly, hypotonia, nystagmus, and seizures
Species: Homo sapiens
Database: GenCC gene-disease validity submissions
Identifier: MONDO:0859250

Genes (1):
- CPSF3 (cleavage and polyadenylation specific factor 3): limited (autosomal recessive, Ambry Genetics); limited (autosomal recessive, Labcorp Genetics (formerly Invitae)) PMID:35121750; moderate (autosomal recessive, G2P) PMID:35121750
